Organism: Sus scrofa
Source: Gene Ontology annotations
Aspect: biological process
Evidence codes: IBA biological aspect of ancestor; IEA electronic annotation

Genes annotated directly: involved in, IBA (4):
A0A287BD08, GK, GK2, GK5

Genes annotated directly: involved in, IEA (12):
A0A8W4FE58, A0A8W4FFL2, A0A8W4FKD8, ANGPTL3, COQ2, GDE1, GDPD1, GDPD2, GDPD3, GDPD5, GPCPD1, TKFC

Further genes annotated to more specific terms (2):
- GOT1 (glutamic-oxaloacetic transaminase 1)
- PGP (phosphoglycolate phosphatase)

GO term: glycerol metabolic process
The chemical reactions and pathways involving glycerol, 1,2,3-propanetriol, a sweet, hygroscopic, viscous liquid, widely distributed in nature as a constituent of many lipids.
Identifier: GO:0006071
Synonyms: glycerol metabolism
Parent terms: is a carbohydrate metabolic process; is a polyol metabolic process
Child terms with annotated genes: glycerol biosynthetic process (2); glycerol catabolic process (4)
